# peptidase inhibitor activity (GO:0030414)

Organism: Homo sapiens
Source: miEAA, GO Annotations indirect mature

microRNAs (59):
- hsa-miR-6890-3p
- hsa-miR-4481
- hsa-miR-4471
- hsa-miR-363-5p
- hsa-miR-1306-5p
- hsa-miR-1226-3p
- hsa-miR-1304-3p
- hsa-miR-6745
- hsa-miR-26b-5p
- hsa-miR-4772-3p
- hsa-miR-200c-3p
- hsa-miR-20a-5p
- hsa-miR-377-3p
- hsa-miR-4303
- hsa-miR-130b-5p
- hsa-miR-5693
- hsa-miR-1304-5p
- hsa-miR-8059
- hsa-miR-181a-5p
- hsa-miR-6809-3p
- hsa-miR-199a-5p
- hsa-miR-8071
- hsa-miR-4289
- hsa-miR-4745-5p
- hsa-miR-6765-5p
- hsa-miR-4762-3p
- hsa-miR-429
- hsa-miR-205-3p
- hsa-miR-34a-5p
- hsa-miR-199b-5p
- hsa-miR-7110-3p
- hsa-miR-6871-5p
- hsa-miR-4647
- hsa-miR-519c-3p
- hsa-miR-4768-5p
- hsa-miR-3925-3p
- hsa-miR-4426
- hsa-miR-4662b
- hsa-miR-301a-3p
- hsa-miR-6736-3p
- hsa-miR-6817-3p
- hsa-miR-106a-5p
- hsa-miR-19a-5p
- hsa-miR-1825
- hsa-miR-519d-3p
- hsa-miR-1293
- hsa-miR-4753-3p
- hsa-miR-6833-3p
- hsa-miR-6787-3p
- hsa-miR-3138
- hsa-miR-335-5p
- hsa-miR-6873-3p
- hsa-miR-148a-5p
- hsa-miR-3197
- hsa-miR-891a-3p
- hsa-miR-216a-5p
- hsa-miR-519a-3p
- hsa-miR-1292-5p
- hsa-miR-96-5p
